hypogonadotropic hypogonadism 5 with or without anosmia
Danio rerio, Alliance of Genome Resources disease annotations

A hypogonadotropic hypogonadism that is characterized by autosomal dominant inheritance and has material basis in heterozygous mutation in the CHD7 gene on chromosome 8q12.

Identifier: DOID:0090084
Synonyms: HH5
Parent terms: is a autosomal dominant disease; is a hypogonadotropic hypogonadism
Evidence codes: IEA electronic annotation

Associated genes (1):
- chd7 (chromodomain helicase DNA binding protein 7): implicated via orthology, IEA based on CHD7 (Hsa)
